Macromolecular complex (part 1 of 2)
Homo sapiens, Enrichr library Jensen COMPARTMENTS

Set type: proteins located in a subcellular compartment
Resource: http://compartments.jensenlab.org/

Genes (4519):
GGA2, HNRNPH2, RPS11, MED10, MED27, FARSB, SF3B1, GRIN2B, PRPS2, MRPL22, CBX7, ACR, NDUFS4, AIM2, SKOR2, ITPR1, ALYREF, CWC22, DHX38, KAT8, POLE4, HIGD1A, MOV10L1, CCNL1, CHRNA10,
APOA2, KCNS2, E2F5, PLCB1, COLEC12, PRKCZ, VAMP8, PSMB3, NDUFB2, KCNJ16, COXFA4, EPS8, CFTR, EMILIN1, KBTBD8, SGCA, FNTB, KCNA7, NELFCD, COG5, ERH, CAV3, GATAD2B, PURB, BET1,
NAT16, RIOX2, IPO4, DMAC2L, INHA, GNG11, MAPK8IP2, ARL6IP1, LRP1, MYO9B, POLR2K, KLHL29, RAMP3, WDR37, ARPC2, NOP56, CCBE1, SAE1, LMO2, H2AC25, FANCC, NFE2L2, STX1A, CHRNB1, HSP90AA1,
PES1, GRIN2A, PAX2, CTNNBL1, HBQ1, AP3S2, CSNK1E, FOXC1, PIGR, CRB3, H2AZ1, ITGA7, POLR2G, COL15A1, NUP188, JMJD6, AP1M1, ATP5F1A, IFT81, NFYB, LDB1, CLSTN3, ARIH2, IL4R, MCL1,
XRCC5, ARHGEF5, GPAA1, KLF1, KLC3, ACTG1, MAT2A, MS4A2, AP1G1, TIAL1, SPOP, PARD3, H4C15, ALS2, H3C7, RBL1, SFTPD, ANAPC10, TF, MVB12B, STX3, VPS37D, HOXA11, LIN52, RUNX2,
WDR75, HDAC1, FBXW4, TUBB, RICTOR, TRAPPC6B, GOLGA7, SFPQ, CAND1, NLRP6, SALL4, VPS37B, CPSF6, MYO1H, KCNIP1, MRPL54, VLDLR, NAA20, KCNMB3, NCKAP1, FLOT2, RAMP2, RPP38, CNOT6, MRPS34,
CNOT6L, RNF216, C1QTNF8, CTR9, LY96, CCDC102A, RPL15, EIF2S2, EXOG, POLR3GL, H2BC7, MEP1A, WWOX, SKP1, RPL39, ACVR2A, APOC4, MRPL17, TOMM5, PIWIL2, AGL, AFF1, MRPS10, HDAC10, DCAF16,
GTF3C4, UBE2U, SESN2, OIP5, MCM5, ATP6V0D2, AKAP6, MORF4L2, PTPRN2, IFT122, RPN1, RAB3GAP1, RPLP0, PPP2R5A, MRPL2, DCUN1D5, ACD, PANX1, ATP6V0A1, DPF1, PPP4R2, DACH2, CASP3, PSME3, P3H1,
PSMB6, ALG13, COL6A6, CENPH, PSMA1, COPG2, KLHL1, MRPL47, KIF13A, SUN3, C2orf15, TAOK2, LSM2, COL13A1, LAMB2, KBTBD6, PNN, COL23A1, CCM2, RPL34, BIRC2, SLC9A1, MYO9A, DDX1, GUCY2C,
NUP133, RPS18, GNA15, CDK5R1, SCAP, KNDC1, CCNA1, UTP14C, DZIP1, TADA3, ATP6V1B1, AP5S1, FBXO31, PPP4R1, EXOC3L2, CENPA, VPS50, CPSF2, EMC4, CASC3, HNRNPCL1, IFNL1, MICU1, MSR1, CD44,
LRP6, UBE2D1, DNTTIP1, CORO2A, GJB6, SAP30, KIFC1, FAM186B, EIF4E, E7EVK2, RBMX, LUC7L3, HLA-DPB1, LCAT, CIMAP2, RPL18A, HNRNPC, CCT5, NDUFA8, VPS54, C1D, REST, PATL2, GEMIN2, REC8,
KCNV2, ANAPC4, TRPC5, RO60, PRKAG2, RNASEH2C, KIF11, HAX1, VWC2L, BRCA2, MTOR, TAF5, RFC1, KCTD2, ELOA3P, DCAF5, CDC40, ATP6AP1, BACC1, SNX5, H2BC8, TNRC6B, COLQ, CHRNA5, KLHL26,
BUD13, TAB1, PCGF5, TOMM70, FLOT1, ITGAX, TSPAN32, STX10, CACNA1C, PFDN4, MED9, DGCR8, RBM14-RBM4, HSPA2, RIPK1, PLXNB2, SATB2, DSCC1, TRAPPC10, SUN2, DDX23, C1QTNF3, KIF18B, PKD2, NCK1,
TNRC6A, C1QTNF1, ATP5MC2, GPATCH1, CREB1, COX7B2, MRPL12, SHISA9, KATNB1, NOTCH1, CUL1, DR1, FGG, GOSR2, MZT2B, DPYSL2, HLA-DRA, ASCC1, CSNK1A1, BCCIP, SNAI2, SLC27A5, GRIA2, RING1, ATP1B2,
E2F8, COPS9, MRPL38, PSMD1, CHRAC1, CSF1R, MLLT10, HES6, CPSF1, APOBR, SERPINF2, MRPL9, ODAD1, NPRL3, EXOC6, PAWR, HNRNPH3, ERBB3, SUB1, HLA-DRB1, NASP, NDUFB6, OGDHL, RRP7A, JAKMIP1,
PORCN, ITGB7, MRPS7, GRIK4, TRIAP1, MCM9, ANXA2, SKIC2, DCAF17, RNF144B, SOX12, MRPL19, HPS1, PIK3CA, RC3H2, ITPR3, ATP12A, MALT1, PSMB5, MCM6, TAF7, NTRK2, SYVN1, GPR84, KCNA3,
KCNJ6, ATP1A1, POLE, TFDP3, MT-CO3, SLX1A, ASF1B, CLASP1, CACNA1G, MED11, JCHAIN, NSRP1, SPEN, IFT140, THOC7, GAPDH, MREG, FGL2, NPAP1, U2AF1L4, E2F2, EDA, SDCBP, RBL2, HEMK2,
TRIM28, LSM14A, ATP6V1G2, ELL, PSEN1, CD80, ENY2, CHMP3, MCRIP1, KBTBD11, PIAS4, MIS18A, RAMP1, PKN1, PDK2, PMF1, SKA1, COL8A1, KIF3C, PSMC2, PKD1L1, CATSPER1, LYN, MCRS1, STX4,
KLHL40, ELP4, CCSAP, HDAC6, PPP1R15A, GNB2, NCBP3, SMAD4, TMEM67, MED14, PARD6G, PHKA1, ILF2, SECISBP2, UBE2L3, NUP160, CELF1, SCAF8, CKS1B, PADI2, GTF2B, DLG4, ANKRD2, DNAH3, CACNB1,
LIN28A, GRIA4, METAP1, NPRL2, BIN2, CEBPB, ACVR1, CENPM, RANGAP1, NIN, RPL32, KCNG3, TRPC4AP, CSDE1, RAD9A, BPTF, STARD9, STXBP5, CDC45, PDHA2, ETFB, L3MBTL1, HEATR1, KLHL5, SCN5A,
THEMIS, YWHAB, PTPRB, MTA2, CLU, DNM2, KCNE1, CSNK2B, PITX2, NOD2, MCM4, CIAO2B, CGNL1, SLC18A3, GJB4, B9D2, ELL3, ASB2, POU1F1, H4C8, CGN, RPL37A, SEPTIN7, NTRK1, CAV2,
HAUS1, GTF3C6, ATP23, PDRG1, KCNJ2, RAB11A, TSG101, BRD7, STXBP6, CATSPERD, PPP2R2B, ELL2, GPR63, SNRPN, DCN, HNRNPLL, MRPL50, APEX1, GMCL1, DEPDC1, NOL6, FSCN2, DCTN3, GRIA1, PIGQ,
NDUFV2, SDHB, KCNAB1, ATXN2, DVL3, HCN2, TRAF7, MRPS11, FCF1, ELOA3BP, UCHL5, ELOA3DP, MT-ND5, EEF2, TMSB4X, BSND, TRAT1, CLCN1, STAG2, POLR1E, SOX4, DDX28, MAPK3, CPEB1, FBXO39,
MRE11, MRGBP, KCNF1, ADD1, MYO3B, TRAPPC6A, RPL3, ELAVL1, MED17, BCL2, NPAS2, CACUL1, FAU, DDIT3, ATG5, PPP1CA, PLXND1, SMARCA5, RPL10L, TRIM24, GATAD2A, PSIP1, HSPB1, GLMN, ZMAT2,
COX6A2, CD19, CAPN3, ALKBH1, RBBP8, BNIP1, KLHL36, PCBP4, PANK1, EMC9, H2AC1, UBE2S, TRIM59, TTK, CDC23, UFL1, RPS27A, CHRNB2, RBBP4, DNALI1, ISY1, MSI2, RIPK2, TSC2, RPS20,
SEC23B, CNOT8, KIF4B, FCN2, INTS6, LTBP1, FANCL, TAF12, PRMT1, FBXL22, BMP2, KNL1, ZPR1, BUB1B, MRPL41, COG8, PPP1R12A, GNAI2, DNAH9, GLDN, EP300, TCHP, LAMTOR2, DKFZP686D09174, COX4I1,
CACNA2D2, COXFA4L2, MYH14, COPS4, MAPT, ABRAXAS1, RAD50, MLH3, CHAF1A, MYH15, INTS8, RPL36A, UBE2B, RPA4, UTRN, SLBP, CKS1BP7, MAK16, MYF5, LTV1, RRAGC, TTYH2, RRP1, H4C12, MRPL10,
SNCA, PRM3, SSU72, ATP5ME, POLB, PRPF19, H2AC13, KLHL12, TSEN2, RPS7, H3-3A, COX7C, CLTB, RANBP9, ACTR3B, MUC1, MEF2B, FZD1, MRPL49, CNIH2, PRKAR2B, SEC31A, RAP1A, DNAJC28, VDAC2,
MIER1, CCNK, HBE1, MRPS2, STAT6, GCFC2, ACTR10, PA2G4, PSMD4, POT1, DHX8, ZFP36, INHBA, PRPF39, CDK2, PIK3C2B, RERE, ZRSR2, CRNKL1, RACK1, AP3B2, SEC13, FBL, ITGB5, PRKN,
ABCA7, STK11, ZNF207, GRB7, CATSPER3, SURF6, NR1H3, SNF8, BTRC, ACTL7A, COL4A1, RPS13, HDGF, KLRC1, BAP1, RELA, TXNL4A, RHEB, GLDC, ZNF350, BSX, MCM3, MTNR1A, H2BC9, USP10,
EIF3I, CCNF, TLR7, CUL4A, H3-5, KLHDC8A, SSPN, PPIL3, IGF1R, HTR3A, APP, COL18A1, TIMM9, EXOC8, AEBP2, OSGEPL1, FTSJ3, TRPC1, JUP, WBP4, IFT25, VPS8, ANO1, CYB5R3, SMARCD2,
KCTD8, COPS3, MSL3, POLR2J3, GRM1, PHC1, VPS37A, CHCHD6, NCR1, PURA, NUP107, H4C14, PLXDC1, ACLY, GPRC5C, TOMM7, KCTD13, RBM8A, PSENEN, MPHOSPH10, DPP6, SPCS1, MYC, SNRNP35, MYO7B,
RPP30, NXF2, COL5A1, SOX18, MRPL55, GTF2E2, DNAI1, SHISA8, FGA, SLC41A1, C1QTNF5, GNAT2, KCNV1, FKBP1B, ARIH1, ATP1B4, HSPA1L, P2RX2, HNRNPD, CFAP206, NFATC2, H1-8, RBM14, BBS9, DIPK2A,
RAD1, LARP4B, PROP1, CCT3, DPY30, TUSC3, RABGGTB, ZNHIT6, HSP90B1, FBXL2, TNFRSF1A, CACNG2, GSK3B, POLR3K, HAUS6, CHUK, CPLX1, RRBP1, PPP2R3A, HCFC1, ELP5, FAAP24, NUMA1, KLHL10, MRPL51,
MED28, SPTLC3, AUP1, MRPL15, HMGN5, MRPL16, IMP4, H4C9, NUP62, THRAP3, GRPEL1, IMPACT, KIF4A, ITGB8, RASSF2, EXOSC3, TMED3, CDK9, SMC5, KCNE2, MYO7A, ZWINT, HJURP, NAA15, DIS3L2,
SSB, RPL4, PPARGC1B, KCNIP2, HLA-DMB, INTS11, MED29, GOLGA7B, TAF1B, RSPH4A, RPS9, PHF10, PABPN1, CREM, KLHL17, SEC23A, PHKG1, GTF3C1, NSUN4, TERF1, EME2, COPS7B, UPF2, GJC2, TNNT3,
EPB41, EAF2, RAD18, BRPF1, SDHD, LAMC2, RBPJ, POLR2J2, EIF6, TMEM231, TBX2, MRPS18B, ATG13, LGALS3, SH3GL1, PSMD9, NPNT, ELP1, KBTBD4, BARX2, STX16, TAF2, ABHD12, PUF60, TMED10,
FCRL5, PSMG2, BEST4, CRLF1, DACH1, RBM41, CBLL1, JPH4, COL27A1, TSNARE1, TNP1, TUBGCP3, COX6A1, BCL2L11, SLIRP, UBE4B, SYNE1, CNOT11, MIS12, NBN, TSHR, SGCZ, ATF6B, ZMAT5, POLR2E,
YBX3, NEO1, TIMM10B, XPA, COPG1, CBX3, SRPRB, CHAF1B, TCF12, COL6A1, CACNA2D3, DEAF1, RPL7, HELT, STRA13, PAAF1, CENPW, KMT2A, CCT7, LDLR, PPP1R3B, PSMD11, VPS37C, NR1D1, ANAPC7,
CBL, ARPC5, XPO5, TNNT2, GABARAP, RNF111, CLNS1A, UQCR10, ATG3, EMC6, LAMTOR3, J3KTN4, DFFA, RAD51, CDC73, EIF2A, MRPL35, G3BP1, RBX1, LRWD1, MRPL46, ASCL2, GUCY1B1, BAZ2A, GRIN2D,
CDC5L, BLOC1S5, LRPPRC, HDLBP, ITGA2, RAN, UBE4A, COL4A5, NPAS4, TCTN1, ASB18, BRF1, GTF2A2, MCM8, WDR1, RPL41, CASP10, RYR2, GGA1, LAT, EIF3C, CENPC, MEX3A, CARD10, KCNK6,
EPS8L2, COX10, PPP2R5E, CHMP4C, KIFAP3, DYNLRB2, PPP2CB, PRPF38A, KAT2B, NANOS3, RNASEH2B, ASCL3, ZNF768, GNG5, VHLL, AP3D1, KCNIP4, ILK, EIF4G3, WWP1, CEP89, KLHL24, HLA-F, VMA21, MRPL37,
FERMT3, KCNIP3, DCX, DIABLO, ABCF2, ARPC1A, ERI1, AFAP1L1, SCP2, KRT8, BAK1, EPN2, AFTPH, PDHB, PDGFRA, COL19A1, TP53BP1, HNRNPA0, C10orf120, ING2, CAPN2, EXT2, CLASP2, PPP1R8, PI4K2A,
RPL39L, OLR1, ATG12, LRP5, CASP4, NUP54, UBR3, HBB, SOX9, C1QL2, TFAP4, CNOT7, ABCA1, ITGAL, FKBP4, NHERF4, PHKG2, STIP1, CYC1, COL21A1, ACTR3, NUFIP1, CLIC6, SMARCC1, SP1,
NAA35, CARD8, GATA1, BLOC1S2, KIF1B, ENG, SYF2, APC, CHRNA3, FOXH1, ATP6V0B, H2BW1, EIF2B5, GANAB, SPDL1, GPD1, CCNH, H2BC4, SIN3B, RNF20, MRPS6, PSMD7, RRM2, SALL2, FLT3,
ATP5PD, ATP6V0E1, KCNJ1, KIF19, PCGF3, ERLIN1, AR, COX8C, TCEA2, SGO2, EPS8L1, H1-4, SCLT1, RYR1, DMXL1, STAG3, GJA5, MAP4, MRPS12, HBM, POLR3E, PAXIP1, FANCE, MED24, H2AC4,
GJC1, PRKAA2, WASF1, SGCG, DNAL4, ORMDL3, UHMK1, TXNL1, TBXT, GNG10, COL11A1, SNX6, DMXL2, CCNQ, CKS2, MYO18B, JADE3, BTBD3, RFC2, ATP6V0D1, MAD2L2, DDX39A, MYO16, FGFR1, KIFC2,
TOPORS, WNT3, INTS2, POLA1, RARS1, LRRK2, UTP23, MDM2, POLD3, NCOA3, KCNS1, WWTR1, PRMT3, CCND1, RPL24, AFF4, MRPS35, OSGEP, KIF21B, AP4E1, ZNF276, BBS5, GCHFR, NDUFB3, GABRG2,
MEN1, GJD4, MSH2, RPL7L1, KRR1, CEP97, FOXRED1, MTBP, CAMK1G, KLHDC3, EIF3F, TOMM22, PRM1, NCOA6, FOXF1, COL4A3, RPL35A, PSMB9, JPH1, RNF168, PCBP1, VCP, DPYSL3, PHOX2A, KLHL2,
CCNE1, SMG5, EIF4ENIF1, OLFM3, UQCRC1, TFIP11, SAMM50, ATP5MF, CIC, ERBB2, RBM28, MAF, ACVR1C, HLA-DRB5, PIGH, DAG1, TPM1, PIN4, HELB, TM7SF2, LAMTOR4, LUC7L2, ASCL5, CENPV, NR4A3,
SKA3, MT-ND4, SMARCD3, TEX10, SUDS3, KBTBD7, GNAO1, STX11, SUV39H2, AP1B1, CPAP, PRPF4, HCLS1, P4HA1, CENPT, GCH1, KCNT2, MRPL45, PCSK9, PPARG, GGA3, MEFV, KCNH4, PSMD2, HBA2,
KDM4A, EIF2B3, FBXL3, NOC2L, FLNA, DICER1, JADE1, PKD2L1, H3C8, CCDC97, HERPUD1, NPM1, AP3S1, SHISA6, AKAP9, POLG, IL6, TEN1, SLX1B, USP28, POLR1G, ONECUT3, GABBR2, NOCT, RNF8,
EHMT2, FXR1, ABCB8, PSMD8, CYFIP1, PGGT1B, PRELID1, DYRK1A, MICOS13, MYH3, PSMD12, CDC42, SLF1, CLIC4, PLCG1, ABCC9, ERCC4, FZD8, MZB1, SNAI3, ICE1, ASB10, SPTSSA, HTATSF1, H2AC15,
ACVR1B, MRPL28, NSMCE1, POLR2D, SGCE, PFKL, SUGT1, GSK3A, STK3, SF3B6, RPL26L1, PIGA, HNF1B, EIF4EBP3, LRP1B, XPO1, PDK1, MIDEAS, SS18L1, TLR1, COLEC11, HTR3B, RALY, STAT1, RAD21,
SIGLEC15, UTP3, PLA2R1, HBG1, NECTIN1, MITF, CHTF18, CHEK1, NAPA, KCNMB4, H4C4, ATP5MK, LAMC1, NUCLEOLIN, LCP2, EGFR, ECD, GABBR1, NBAS, TNRC18, AKTIP, FBXO25, POLD1, CCNT1, RBMXL1,
SOX15, IGF2BP1, AGO1, MCMBP, WDR97, CNOT12, RPL13, PHF20, KLHL28, QRSL1, MYL2, CHRNB4, POLR1A, CUL5, PARP1, VTI1A, DRG1, RNF19B, H2BC10, INTS4, METTL1, SRP54, CBX6, POLR3D, BDP1,
RPL13A, MRPL13, ATP6V1D, PSMC6, CHMP1A, EID3, HMGN1, ZNF541, TPR, GJA8, EEF1D, BMI1, KBTBD13, BRD1, PIK3CD, CHD5, AHCTF1, ATP2A1, SNAP25, WASHC5, DISC1, TFR2, ATP1A4, ACTL6B, CRB2,
MYH10, APOC1, HPS4, MED13L, CDCA8, JUNB, SPECC1L, MRPS30, RPL28, MUSK, FBXO15, DNAH12, ITGA3, RSF1, INTS9, EXOC6B, FBXO27, PSMB4, CACYBP, CCT6A, TRMT6, APOD, EXOSC2, LRRC8A, BBS2,
ATP5F1EP2, KLHL9, FBXW8, TAP1, TRAF6, NAA38, FANCA, SNRPB, HHEX, IGF2R, IFT22, E2F1, ATP5MC3, EXOC3L4, SNRNP70, PELP1, DCUN1D3, ASB3, CHRNA1, PAK1, HTT, SHMT2, RPRD1A, NFYA, ENO1,
MYRIP, PTGES3, NUDCD2, RBBP5, BMAL2, EXOC3, RRAGA, STT3A, SF3A1, DCTN4, SNRPG, ATP1A3, CACNB4, VPS36, RPL22, GOT2, SMARCA2, RPL21, CHMP2A, TP53RK, POLR3B, KCNA10, POLR2I, FAF2, DBNL,
EXOSC5, TOMM40, HDAC2, WDR5, PXN, RBM22, TNFAIP1, PSME4, BTBD6, PAN2, SUN1, NOX3, NOX1, TTC8, CACNG8, PTPA, TTF2, UBE2E1, LIG4, HMGB2, COX5A, RPS23, FAAP100, WTAP, ELMO1,
ROR1, CSTF2, BAX, H4C3, SSR4, NCBP1, NUTF2, AURKA, GNG13, STX2, LAMP2, PEX3, PPIH, DCTN6, TMPO, MRTO4, MTTP, TMEM216, SHC1, CSF2RB, CDK5R2, ARPC1B, CD3D, SGF29, TERT,
FCER1G, SNRPE, OTX2, KLK3, KANSL2, MAP9, ATP6V1G1, CLTC, PINX1, HSF1, PHF6, PIGK, NDUFS5, JADE2, MED16, IGHMBP2, SREK1, RHOU, RAC3, HUS1B, GPD2, PDCD11, MZT1, SMAD3, SKIC3,
CD28, MCU, OGFOD1, SETD1A, RB1, H2AX, C7, LRP4, KIF25, PRPF3, ZFAND2A, MEX3B, POLE2, ADRM1, ABCD4, CD74, ATP6V1A, STX18, CLCNKB, E2F4, IGFBP5, LHX3, MLLT3, BET1L, CORO1C,
BIRC3, MYH7, TAF9, BAHD1, PRKAA1, BMAL1, PDHX, PSMD13, ETV3, COPZ2, HAUS4, B2M, REPIN1, FBXO28, ZZZ3, PCBP2, ASB16, LOXL4, LSM4, RPTOR, CNTFR, TRPS1, RNF222, DHX30, NSUN2,
OGG1, DYNC2H1, NRF1, PARD6B, RAD23B, FANCG, PDE4D, TAF1L, LPXN, KIF18A, RPL36, E2F7, DQX1, CCT6B, TRNP1, POLR2F, GJA3, KCNA6, XRCC2, HMGA2, MYBPC1, AP5M1, HDAC4, YEATS2, TCF3,
FBXO11, C5, ING3, SUPT5H, AKT1, DDX3X, MDN1, EPM2A, WDR24, TIMM23, SRSF2, UNK, TAF6L, GNA12, DCUN1D4, MRPL36, SIRT2, PXK, PSMD14, KCNQ3, STAT3, DNAH14, STX12, NAA30, NELFA,
ACTN4, KCNQ5, TUBA1A, INSIG2, RPS4Y1, IL10RB, GLE1, KLHL18, KGD4, IRS1, OLFM2, RMND5B, POP7, TFDP1, PCGF1, COL3A1, CENPU, GNG7, FBXL4, MBIP, SMARCA4, COL1A2, PEX14, NME8, C1QC,
TAL1, SCARA3, LSM14B, TCIRG1, MACROH2A2, GPR37, DOCK1, DCLRE1C, CLPX, DGKI, MAX, C1QTNF9B, H2BC21, VTI1B, ALX4, GFI1B, CIRBP, ZBTB16, NABP1, SMAD5, GRB2, TRAPPC4, TELO2, DDX20, NOP58,
NAF1, H3C3, LRP8, C1QTNF2, NDUFA13, TAF11, UBAP2L, DLD, MYO19, RPS29, AGGF1, ARID4A, RCOR2, PSMA5, APPBP2, RNF7, DNMT3A, MAU2, RPS28, RGS19, BMF, NVL, NPM2, SNAP23, ETS1,
ITGA2B, COL4A2, UBL4A, PYM1, OXA1L, KCNH2, MYL11, CMSS1, TIMM23B, TIMM17A, FMR1, SPATS2L, PDIA6, AURKB, OSTC, UBAP1L, TSPAN17, MIOS, CNGB1, ABCF1, SMC6, ZSWIM7, NUP37, XRCC3, GTF2H4,
RAD52, GABRD, DPM3, GRIN1, MYOG, UBE2V2, ODF2, FASTKD2, LIPC, ARRB1, MAGEE1, DNAJC19, TSEN54, MED20, TFAP2D, CHMP6, WTIP, CLP1, STX8, TIMM8B, DYDC1, MIS18BP1, ATM, USP3, MYH2,
KIF21A, PSMD5, INTS7, ULK1, GSDMD, COL25A1, MLL4, KCNA4, MRPL14, DNAH8, STN1, AHI1, KDM1A, HNRNPA3, UBE2I, IFT43, MED8, PPP2R5C, ITGAE, CEP83, RPL29, PPP1R10, BTBD16, DPM1, PARPBP,
H2BC5, PSMB11, CLIC1, ATP5MC1, NDUFB1, KCNMB2, RPL11, ERCC1, MICU2, FEN1, ERLIN2, MRPS14, NDUFB9, ATP5F1C, BARD1, SNRPB2, C8B, UBE2D2, RUVBL1, JUND, CD200R1, ERN2, CEP290, MRPL58, TNNI2,
NECAP2, GRIK5, LSM3, TERF2, PLA2G7, KCNJ11, BAZ1B, PIK3CB, SCX, SYNE2, PSMA8, THOC1, SEPTIN6, TAF10, RELB, SCN1B, CACTIN, CSTF2T, SNAPC4, NCOR1, GPR20, FGL1, FBXO8, ORMDL1, IFT38,
SNTB2, MAP2, RPS6, C1QTNF9, CR1L, HOXA9, RPL10, STAP1, KCNG2, CACNA1F, GABRQ, ORC3, NDUFA6, SHISA7, DYNLT1, CDC26, TAF7L, EMC7, HIPK2, LUC7L, HLA-DOB, WDR35, CFDP1, UTP18, NAA25,
CCNC, PTK2B, RAD17, MOCS1, TUBGCP6, H2BC15, GABRP, DCAF10, HBA1, NABP2, H2BC14, MRPS5, AQR, EXOSC4, E2F3, NRXN3, RPL9, PSMC5, ERCC6L, APOH, UGT1A1, POP1, DOT1L, ZYG11B, TRRAP,
TOMM6, EXOC2, KCTD5, SNRPC, LAMB3, BRMS1, EIF3D, KCND1, GJD2, JUN, MRPS22, OSMR, GATA4, EMC3, DNM1L, CCIN, H4C1, SOD1, CLIP2, RNMT, SLF2, MAP1B, CLCF1, UPF1, SUPT3H,
FOXE3, COL16A1, RGS11, AFG3L2, NKX2-5, KLHL31, TOP1, RPL6, ABHD6, NEK2, CHMP4A, KCNB2, TIPIN, AP1M2, SPECC1, NSMF, ARPC3, PCYOX1, MR1, NR5A2, PIGS, ZGLP1, RPL30, TOP2B, TUBGCP5,
PRKAB1, ENO2, TANK, NDC1, ABI1, PLK1, GRIN3A, SUPT20H, BLOC1S1, FIS1, YBX1, CARHSP1, ERBB4, HDAC3, PEX5, THOC3, ERC1, MRPS24, FBXW7, TUBG2, KLHL22, MARCHF6, PSMD3, CD79A, PSMF1,
BTBD9, BMPR1A, SLC25A6, NR5A1, SAMD4A, SRSF1, SKIL, MT-CO1, GNB1, PPP2R1A, RSL24D1, CDK14, EIF2AK2, ZYG11A, ZNF217, TLR4, TRMT112, APH1A, SLC22A6, FAM111A, NFKB1, NUF2, STX1B, VAMP4, TAF5L,
GCLM, MYBPC3, DNAJB11, NDUFA9, RABGGTA, NRBF2, COL28A1, KLHL4, NRP1, PARD6A, NDUFS1, CLCC1, SLC26A6, CLCNKA, ZFP36L2, DYNLL1, TNNI1, GUCY1A1, NELFB, FABP1, CACNA1H, RCC1, H2AC8, RPL27, RPAP3,
ITPR2, BMPR1B, WBP11, CARMIL2, KDM4C, ABTB3, ARID2, ETFDH, GTF2H1, UFD1, RPS5, WDR82, FIGLA, HSPA5, SUV39H1, SEC22A, PHB2, MYH13, HELLS, U2AF2, CACNG7, BCKDHB, PDE3B, PPP1CB, SCML2,
ARL6, PPARD, APOA5, TARBP2, SYT1, LIMD1, UGT3A1, COG4, HOOK2, BCKDK, ANAPC5, F3, PRKACA, AGO4, IRF1, HNRNPU, ZWILCH, FASTKD5, SEPTIN9, MYOD1, UIMC1, EIF3B, KCNQ1, CTNNBIP1, PSMB7,
MLH1, TTYH3, H2BC3, KIDINS220, PPP2R3B, KIF22, PRPF38B, KDM6A, API5, KLHL30, GLUL, STRN3, KHSRP, WASHC3, KLHL11, NDUFB11, SNX31, CITED2, PRDM4, HPS3, NDUFA3, TIMM13, PSMA7, APTX, FXYD3,
STAG1, CAPRIN2, TIMM22, ALB, CDKN1A, KLHL15, NCF4, MPV17L2, LIFR, MYH11, PAFAH1B1, PCID2, RNF113A, SCRIB, ARID1B, H2AJ, TAF4B, SLC6A3, PPIL1, EXOC3L1, SCN4B, TGFBR2, CASQ2, MOCS2, GRIN3B,
NDUFA5, IFT80, CALCOCO1, UBA52, C6, FBXO10, SNRPF, GABRA5, RPS4Y2, KCNJ8, AXIN2, SHROOM1, PSMA4, WAPL, GABRR2, HLA-C, EIF3H, ITLN1, ANKIB1, TOMM20, BBIP1, DMD, EIF3CL, HPS5, ATF7IP,
FBXO44, NUP153, APOL1, TEX14, UBXN7, NDUFS6, PSMD6, SNRPA, H3-4, KDM4D, MKS1, CAB39, MRPS28, RUVBL2, BCL2L1, CHMP7, MRPL21, GLRA3, NDUFC2, COG6, GPS2, REL, CTDP1, CEP76, TRPC4,
MTF2, CD4, NSL1, CDH2, LARP7, IKZF1, CNOT9, SF1, UTP4, BACH2, SARNP, WDR4, FKRP, IDE, RBM4, MAFB, PEX12, CPSF3, PPP2CA, VPS35, GTF3C2, HDAC7, KIF1A, EED, LDB2,
MRPL20, PRPF18, LAMB1, FXYD1, EYA1, STRN4, BEST2, ST13, ABRAXAS2, TNFAIP2, DDB2, COL6A2, SPTBN1, AMIGO1, GJB7, MRPL40, IGLL1, EP400, RP9, TRMT61B, CLCN2, LSM10, ESCO2, CHML, EIF2B2,
MYOM1, LPL, KLHL25, NDUFA12, RASGRP3, PRKAG3, TRAPPC5, DAB2IP, AIMP1, APOM, SEPTIN2, PBRM1, PRP4K, CYBA, RPL27A, SCN3A, ERG, SF3B4, PTPN12, NUDT21, ATP6V0A4, WDR19, HOXA10, CCNY, ADAT2
